Disease: orofaciodigital syndrome I
Species: Homo sapiens
Database: Alliance of Genome Resources disease annotations
Description: An orofaciodigital syndrome that is characterized by malformations of the face, oral cavity, and digits, has material basis in X-linked dominant inheritance of the OFD1 gene with lethality in males and is associated with polycystic kidney disease.
Identifier: DOID:0060316
Synonyms: OFD1; OFDS I; oral-facial-digital syndrome, type 1; oral facial digital syndrome, type I; orofaciodigital syndrome 1; orofaciodigital syndrome type1
Parent terms: is a X-linked dominant disease; is a orofaciodigital syndrome
Evidence codes: IAGP association of genotype and phenotype; IEA electronic annotation

Associated genes (1):
- OFD1 (OFD1 centriole and centriolar satellite protein): implicated via orthology, IEA based on Ofd1 (Mmu) | implicated, IAGP PMID:11950863; IAGP PMID:16397067; IAGP PMID:21729220; 3 more
